# PMC4522610 F1

Organism: Homo sapiens
Source: Enrichr library PFOCR Pathways 2023
Set type: genes read from a pathway figure of a published paper
Resource: https://pfocr.wikipathways.org/

Genes (9):
- CNTF (ciliary neurotrophic factor)
- GFAP (glial fibrillary acidic protein)
- IL1B (interleukin 1 beta)
- IL6 (interleukin 6)
- SOCS3 (suppressor of cytokine signaling 3)
- SOD1 (superoxide dismutase 1)
- STAT3 (signal transducer and activator of transcription 3)
- TF (transferrin)
- TRF

Study: PMC4522610
